# immunodeficiency 61

Organism: Rattus norvegicus
Source: Rat Genome Database disease ontology annotations
Evidence codes: ISO sequence orthology

A B cell deficiency characterized by onset in early childhood of recurrent infections due to an intrinsic defect in the ability of B cells to produce antibodies that has material basis in hemizygous mutation in the SH3KBP1 gene on chromosome Xp22.12.

Genes annotated directly (1):
- Sh3kbp1 (SH3 domain-containing kinase-binding protein 1): ISO from CTD; ISO from OMIM; ISO from ClinVar PMID:25741868

Identifier: DOID:0111999
Synonyms: AGMX2; IMD61; SH3KBP1-RELATED CONDITION; XLA2; X-linked agammaglobulinemia type 2
Parent terms: is a autosomal recessive disease; is a X-linked agammaglobulinemia; is a B cell deficiency
